SLC6A17 (Homo sapiens): relations recorded in curated interaction databases

SLC6A17 interacts with BNIP3 (IntAct/BioGRID) [PMID 32296183]; PRKN (BioGRID) [PMID 35256949].